Organism: Homo sapiens
Source: miEAA, MNDR precursor

microRNAs (551):
hsa-let-7a-1, hsa-let-7a-2, hsa-let-7a-3, hsa-let-7b, hsa-let-7c, hsa-let-7d, hsa-let-7e, hsa-let-7f-1, hsa-let-7f-2, hsa-let-7g, hsa-let-7i, hsa-mir-1-1, hsa-mir-1-2, hsa-mir-100, hsa-mir-101-1, hsa-mir-101-2, hsa-mir-103a-1, hsa-mir-103a-2, hsa-mir-103b-1, hsa-mir-103b-2, hsa-mir-105-1, hsa-mir-105-2, hsa-mir-106a, hsa-mir-106b, hsa-mir-107,
hsa-mir-10a, hsa-mir-10b, hsa-mir-1179, hsa-mir-1180, hsa-mir-1181, hsa-mir-1183, hsa-mir-1184-1, hsa-mir-1202, hsa-mir-1207, hsa-mir-122, hsa-mir-1224, hsa-mir-1227, hsa-mir-1228, hsa-mir-1229, hsa-mir-1231, hsa-mir-1233-1, hsa-mir-1233-2, hsa-mir-1234, hsa-mir-1236, hsa-mir-124-1, hsa-mir-124-2, hsa-mir-124-3, hsa-mir-1245a, hsa-mir-1245b, hsa-mir-1246,
hsa-mir-1247, hsa-mir-1249, hsa-mir-1256, hsa-mir-1258, hsa-mir-125a, hsa-mir-125b-1, hsa-mir-125b-2, hsa-mir-126, hsa-mir-1260a, hsa-mir-1266, hsa-mir-127, hsa-mir-1271, hsa-mir-1273c, hsa-mir-1275, hsa-mir-128-1, hsa-mir-128-2, hsa-mir-1285-1, hsa-mir-1285-2, hsa-mir-1286, hsa-mir-1287, hsa-mir-129-1, hsa-mir-129-2, hsa-mir-1290, hsa-mir-1293, hsa-mir-1296,
hsa-mir-1297, hsa-mir-1299, hsa-mir-1301, hsa-mir-1302-1, hsa-mir-1302-2, hsa-mir-1302-3, hsa-mir-1302-4, hsa-mir-1302-5, hsa-mir-1302-6, hsa-mir-1302-7, hsa-mir-1302-8, hsa-mir-1303, hsa-mir-1305, hsa-mir-130a, hsa-mir-130b, hsa-mir-132, hsa-mir-1322, hsa-mir-1323, hsa-mir-133a-1, hsa-mir-133a-2, hsa-mir-134, hsa-mir-135a-1, hsa-mir-135a-2, hsa-mir-135b, hsa-mir-136,
hsa-mir-137, hsa-mir-138-1, hsa-mir-138-2, hsa-mir-139, hsa-mir-140, hsa-mir-141, hsa-mir-142, hsa-mir-143, hsa-mir-144, hsa-mir-145, hsa-mir-1469, hsa-mir-146a, hsa-mir-146b, hsa-mir-1471, hsa-mir-147a, hsa-mir-147b, hsa-mir-148a, hsa-mir-148b, hsa-mir-149, hsa-mir-150, hsa-mir-151a, hsa-mir-151b, hsa-mir-152, hsa-mir-153-1, hsa-mir-153-2,
hsa-mir-154, hsa-mir-155, hsa-mir-15a, hsa-mir-15b, hsa-mir-16-1, hsa-mir-16-2, hsa-mir-17, hsa-mir-181a-1, hsa-mir-181a-2, hsa-mir-181b-1, hsa-mir-181b-2, hsa-mir-181c, hsa-mir-181d, hsa-mir-182, hsa-mir-1827, hsa-mir-183, hsa-mir-184, hsa-mir-185, hsa-mir-186, hsa-mir-187, hsa-mir-188, hsa-mir-18a, hsa-mir-18b, hsa-mir-1909, hsa-mir-190a,
hsa-mir-190b, hsa-mir-191, hsa-mir-1915, hsa-mir-192, hsa-mir-193a, hsa-mir-193b, hsa-mir-194-1, hsa-mir-194-2, hsa-mir-195, hsa-mir-196a-1, hsa-mir-196a-2, hsa-mir-196b, hsa-mir-197, hsa-mir-1972-1, hsa-mir-198, hsa-mir-199a-1, hsa-mir-199a-2, hsa-mir-199b, hsa-mir-19a, hsa-mir-19b-1, hsa-mir-19b-2, hsa-mir-200a, hsa-mir-200b, hsa-mir-200c, hsa-mir-202,
hsa-mir-203a, hsa-mir-204, hsa-mir-205, hsa-mir-206, hsa-mir-208a, hsa-mir-208b, hsa-mir-20a, hsa-mir-20b, hsa-mir-21, hsa-mir-210, hsa-mir-211, hsa-mir-2110, hsa-mir-212, hsa-mir-214, hsa-mir-215, hsa-mir-216a, hsa-mir-216b, hsa-mir-217, hsa-mir-218-1, hsa-mir-218-2, hsa-mir-22, hsa-mir-221, hsa-mir-222, hsa-mir-223, hsa-mir-224,
hsa-mir-2355, hsa-mir-23a, hsa-mir-23b, hsa-mir-24-1, hsa-mir-24-2, hsa-mir-25, hsa-mir-26a-1, hsa-mir-26a-2, hsa-mir-26b, hsa-mir-27a, hsa-mir-27b, hsa-mir-28, hsa-mir-2861, hsa-mir-296, hsa-mir-297, hsa-mir-298, hsa-mir-299, hsa-mir-29a, hsa-mir-29b-1, hsa-mir-29b-2, hsa-mir-29c, hsa-mir-300, hsa-mir-301a, hsa-mir-301b, hsa-mir-302a,
hsa-mir-302b, hsa-mir-302c, hsa-mir-302d, hsa-mir-302e, hsa-mir-302f, hsa-mir-30a, hsa-mir-30b, hsa-mir-30c-1, hsa-mir-30c-2, hsa-mir-30d, hsa-mir-30e, hsa-mir-31, hsa-mir-3130-1, hsa-mir-3130-2, hsa-mir-3148, hsa-mir-3151, hsa-mir-3163, hsa-mir-3179-1, hsa-mir-3179-2, hsa-mir-3179-3, hsa-mir-3186, hsa-mir-3196, hsa-mir-32, hsa-mir-320a, hsa-mir-320b-1,
hsa-mir-320b-2, hsa-mir-320c-1, hsa-mir-320c-2, hsa-mir-320d-1, hsa-mir-320d-2, hsa-mir-320e, hsa-mir-323a, hsa-mir-323b, hsa-mir-324, hsa-mir-325, hsa-mir-326, hsa-mir-328, hsa-mir-329-1, hsa-mir-329-2, hsa-mir-330, hsa-mir-331, hsa-mir-335, hsa-mir-337, hsa-mir-338, hsa-mir-339, hsa-mir-33a, hsa-mir-33b, hsa-mir-340, hsa-mir-342, hsa-mir-345,
hsa-mir-346, hsa-mir-34a, hsa-mir-34b, hsa-mir-34c, hsa-mir-361, hsa-mir-362, hsa-mir-363, hsa-mir-365a, hsa-mir-365b, hsa-mir-367, hsa-mir-369, hsa-mir-370, hsa-mir-371a, hsa-mir-372, hsa-mir-373, hsa-mir-374a, hsa-mir-374b, hsa-mir-375, hsa-mir-376a-1, hsa-mir-376a-2, hsa-mir-376b, hsa-mir-376c, hsa-mir-377, hsa-mir-378a, hsa-mir-378b,
hsa-mir-378c, hsa-mir-378d-1, hsa-mir-378d-2, hsa-mir-378e, hsa-mir-378f, hsa-mir-378g, hsa-mir-378h, hsa-mir-378i, hsa-mir-379, hsa-mir-381, hsa-mir-382, hsa-mir-383, hsa-mir-384, hsa-mir-3940, hsa-mir-409, hsa-mir-410, hsa-mir-411, hsa-mir-421, hsa-mir-422a, hsa-mir-423, hsa-mir-424, hsa-mir-425, hsa-mir-4257, hsa-mir-429, hsa-mir-4306,
hsa-mir-431, hsa-mir-432, hsa-mir-433, hsa-mir-448, hsa-mir-449a, hsa-mir-449b, hsa-mir-449c, hsa-mir-450a-1, hsa-mir-450a-2, hsa-mir-450b, hsa-mir-451a, hsa-mir-451b, hsa-mir-452, hsa-mir-454, hsa-mir-455, hsa-mir-483, hsa-mir-484, hsa-mir-485, hsa-mir-486-1, hsa-mir-487a, hsa-mir-487b, hsa-mir-488, hsa-mir-489, hsa-mir-490, hsa-mir-491,
hsa-mir-492, hsa-mir-493, hsa-mir-494, hsa-mir-495, hsa-mir-497, hsa-mir-498, hsa-mir-499a, hsa-mir-499b, hsa-mir-500a, hsa-mir-500b, hsa-mir-501, hsa-mir-502, hsa-mir-503, hsa-mir-504, hsa-mir-505, hsa-mir-506, hsa-mir-507, hsa-mir-508, hsa-mir-509-1, hsa-mir-509-2, hsa-mir-509-3, hsa-mir-510, hsa-mir-511, hsa-mir-512-1, hsa-mir-512-2,
hsa-mir-513a-1, hsa-mir-513a-2, hsa-mir-513b, hsa-mir-513c, hsa-mir-514a-1, hsa-mir-514a-2, hsa-mir-514a-3, hsa-mir-515-1, hsa-mir-515-2, hsa-mir-516a-1, hsa-mir-516a-2, hsa-mir-516b-1, hsa-mir-516b-2, hsa-mir-517a, hsa-mir-517c, hsa-mir-518a-1, hsa-mir-518a-2, hsa-mir-518b, hsa-mir-518c, hsa-mir-518e, hsa-mir-518f, hsa-mir-519a-1, hsa-mir-519a-2, hsa-mir-519b, hsa-mir-519c,
hsa-mir-519d, hsa-mir-519e, hsa-mir-520a, hsa-mir-520b, hsa-mir-520c, hsa-mir-520d, hsa-mir-520e, hsa-mir-520f, hsa-mir-520g, hsa-mir-520h, hsa-mir-521-1, hsa-mir-521-2, hsa-mir-522, hsa-mir-523, hsa-mir-524, hsa-mir-525, hsa-mir-526a-1, hsa-mir-526a-2, hsa-mir-526b, hsa-mir-527, hsa-mir-532, hsa-mir-539, hsa-mir-542, hsa-mir-544a, hsa-mir-544b,
hsa-mir-545, hsa-mir-548a-1, hsa-mir-548a-2, hsa-mir-548a-3, hsa-mir-548b, hsa-mir-548c, hsa-mir-548d-1, hsa-mir-548d-2, hsa-mir-550a-1, hsa-mir-550a-2, hsa-mir-550a-3, hsa-mir-550b-1, hsa-mir-550b-2, hsa-mir-551a, hsa-mir-552, hsa-mir-557, hsa-mir-561, hsa-mir-564, hsa-mir-567, hsa-mir-569, hsa-mir-570, hsa-mir-571, hsa-mir-572, hsa-mir-574, hsa-mir-575,
hsa-mir-577, hsa-mir-582, hsa-mir-583, hsa-mir-584, hsa-mir-589, hsa-mir-590, hsa-mir-591, hsa-mir-592, hsa-mir-593, hsa-mir-595, hsa-mir-596, hsa-mir-598, hsa-mir-599, hsa-mir-600, hsa-mir-601, hsa-mir-602, hsa-mir-603, hsa-mir-605, hsa-mir-608, hsa-mir-610, hsa-mir-611, hsa-mir-612, hsa-mir-614, hsa-mir-615, hsa-mir-616,
hsa-mir-617, hsa-mir-619, hsa-mir-621, hsa-mir-622, hsa-mir-624, hsa-mir-625, hsa-mir-627, hsa-mir-628, hsa-mir-629, hsa-mir-630, hsa-mir-632, hsa-mir-633, hsa-mir-635, hsa-mir-636, hsa-mir-637, hsa-mir-638, hsa-mir-640, hsa-mir-641, hsa-mir-642a, hsa-mir-642b, hsa-mir-646, hsa-mir-647, hsa-mir-648, hsa-mir-650, hsa-mir-652,
hsa-mir-654, hsa-mir-655, hsa-mir-657, hsa-mir-658, hsa-mir-659, hsa-mir-660, hsa-mir-661, hsa-mir-662, hsa-mir-663a, hsa-mir-663b, hsa-mir-664a, hsa-mir-668, hsa-mir-671, hsa-mir-675, hsa-mir-7-1, hsa-mir-7-2, hsa-mir-7-3, hsa-mir-708, hsa-mir-711, hsa-mir-718, hsa-mir-744, hsa-mir-758, hsa-mir-760, hsa-mir-765, hsa-mir-766,
hsa-mir-767, hsa-mir-769, hsa-mir-873, hsa-mir-874, hsa-mir-885, hsa-mir-9-1, hsa-mir-9-2, hsa-mir-9-3, hsa-mir-922, hsa-mir-92a-1, hsa-mir-92a-2, hsa-mir-92b, hsa-mir-93, hsa-mir-933, hsa-mir-935, hsa-mir-938, hsa-mir-941-1, hsa-mir-941-3, hsa-mir-941-4, hsa-mir-942, hsa-mir-944, hsa-mir-95, hsa-mir-96, hsa-mir-98, hsa-mir-99a,
hsa-mir-99b

microRNA set: Ischemia
